GO term: renal urate salt excretion
Species: Sus scrofa
Database: Gene Ontology annotations
Description: The elimination of urate salt or uric acid from peritubular capillaries (or surrounding hemolymph in invertebrates) into the renal tubules to be incorporated subsequently into the urine.
Identifier: GO:0097744
Parent terms: is a renal tubular secretion
Aspect: biological process
Evidence codes: IEA electronic annotation; ISS sequence or structural similarity

Genes annotated directly (2):
- ABCG2A (ATP binding cassette subfamily G member 2A): involved in, IEA; ISS
- A0A900QS94: involved in, IEA
